microRNA set: positive regulation of interleukin-1 secretion
Species: Homo sapiens
Database: miEAA, miRPathDB GO Biological process mature

microRNAs (1):
hsa-miR-223-3p
